# Vascularization in Hepatocellular Carcinoma

Organism: Homo sapiens
Source: Enrichr library Elsevier Pathway Collection
Set type: genes taking part in a curated pathway
Resource: http://www.transgene.ru/disease-pathways/

Genes (17):
- SP1 (Sp1 transcription factor)
- SMAD3 (SMAD family member 3)
- SMAD2 (SMAD family member 2)
- SMAD4 (SMAD family member 4)
- TGFA (transforming growth factor alpha)
- PDGFD (platelet derived growth factor D)
- TGFB1 (transforming growth factor beta 1)
- E2F1 (E2F transcription factor 1)
- IGF1 (insulin like growth factor 1)
- PDGFC (platelet derived growth factor C)
- ANG (angiogenin)
- HIF1A (hypoxia inducible factor 1 subunit alpha)
- EP300 (EP300 lysine acetyltransferase)
- VEGFA (vascular endothelial growth factor A)
- HGF (hepatocyte growth factor)
- PDGFA (platelet derived growth factor subunit A)
- EPO (erythropoietin)
